Organism: Homo sapiens
Source: Harmonizome dataset DISEASES Text-mining Gene-Disease Association Evidence Scores 2025
Set type: disease
Association: gene-disease associations from automated text-mining of biomedical literature
Measurement: association by text-mining

Genes (38):
COCH, GJB2, MYO7A, SRP72, SLC26A4, OC90, GJB6, ATOH1, NF2, TNF, IL1B, GYPC, CRP, IL6, ACE2, OTOF, ADA2, NTF3, IL1A, TECTA, SCGN, CLCNKA, NOX3, SHANK1, DOLK,
TLR2, CTBP2, PRTN3, IFNG, ACE, BDNF, IL10, KCNJ10, CNTNAP4, NR3C2, OTOG, ICAM1, TMC1

Gene list: Labyrinthitis
A inner ear infectious disease which involves inflammation of the labyrinths. (Human Disease Ontology, DOID_1468)
